Relations of Homo sapiens TRIM54 in curated interaction databases, through Pathway Commons

TRIM54 interacts with AAMDC (IntAct/BioGRID) [PMID 31391242]; ABHD17C (IntAct/BioGRID) [PMID 31391242]; ADCY4 (IntAct/BioGRID) [PMID 25416956]; AGFG1 (IntAct/BioGRID) [PMID 31391242]; AIFM2 (IntAct/BioGRID) [PMID 32296183]; AIRIM (IntAct/BioGRID) [PMID 25416956, 32296183]; AK2 (BioGRID) [PMID 31391242]; AK3 (IntAct/BioGRID) [PMID 31391242]; ANKRD11 (IntAct/BioGRID) [PMID 32296183]; ANKRD45 (IntAct/BioGRID) [PMID 31391242]; AQP1 (IntAct) [PMID 30886144]; ARFIP2 (IntAct/BioGRID) [PMID 25416956]; ARHGAP29 (IntAct/BioGRID) [PMID 31391242]; ARHGEF5 (IntAct/BioGRID) [PMID 25416956, 32296183]; ARHGEF6 (IntAct/BioGRID) [PMID 32296183]; ARMC7 (IntAct/BioGRID) [PMID 32296183]; ATXN3 (BioGRID) [PMID 22626734]; ATXN3L (BioGRID) [PMID 22626734]; ATXN7 (IntAct/BioGRID) [PMID 21078624]; AXIN1 (BioGRID) [PMID 34956880]; BBX (IntAct/BioGRID) [PMID 31391242]; BMF (BioGRID) [PMID 31391242]; BSCL2 (BioGRID) [PMID 31391242]; BYSL (IntAct/BioGRID) [PMID 25416956, 32296183]; C14orf39 (IntAct/BioGRID) [PMID 31391242].
TRIM54 interacts with C1QTNF2 (IntAct/BioGRID) [PMID 25416956]; C1orf216 (IntAct/BioGRID) [PMID 25416956]; C1orf35 (IntAct/BioGRID) [PMID 32296183]; C2CD6 (IntAct/BioGRID) [PMID 25416956]; C2orf49 (IntAct/BioGRID) [PMID 31391242]; C8orf74 (IntAct/BioGRID) [PMID 31391242]; CALM1 (BioGRID) [PMID 25416956]; CALM2 (BioGRID) [PMID 25416956]; CALM3 (BioGRID) [PMID 25416956]; CAPN3 (IntAct) [PMID 31391242]; CARD9 (IntAct/BioGRID) [PMID 25416956]; CAVIN2 (IntAct/BioGRID) [PMID 31391242]; CBX8 (IntAct/BioGRID) [PMID 32296183]; CCDC102B (IntAct/BioGRID) [PMID 25416956, 32296183]; CCDC146 (IntAct/BioGRID) [PMID 25416956, 32296183]; CCDC17 (IntAct/BioGRID) [PMID 31391242]; CCDC26 (BioGRID) [PMID 31391242]; CCDC28A (IntAct/BioGRID) [PMID 25416956]; CCDC87 (IntAct/BioGRID) [PMID 25416956]; CCHCR1 (IntAct/BioGRID) [PMID 30886144, 32296183]; CCNC (BioGRID) [PMID 31391242]; CDC37 (IntAct/BioGRID) [PMID 32296183]; CDK18 (IntAct/BioGRID) [PMID 25416956]; CDKAL1 (IntAct/BioGRID) [PMID 31391242]; CDKN1A (IntAct/BioGRID) [PMID 25416956, 32296183].
TRIM54 interacts with CENPX (IntAct/BioGRID) [PMID 25416956, 32296183]; CEP57L1 (IntAct/BioGRID) [PMID 25416956]; CEP68 (IntAct/BioGRID) [PMID 31391242]; CFAP100 (BioGRID) [PMID 31391242]; CFAP206 (IntAct/BioGRID) [PMID 32296183]; CFAP53 (IntAct/BioGRID) [PMID 32296183]; CHCHD2 (IntAct/BioGRID) [PMID 25416956]; CHD2 (IntAct/BioGRID) [PMID 32296183]; CHD3 (BioGRID) [PMID 31391242]; CKM (HPRD) [PMID 18222470]; CLPP (IntAct/BioGRID) [PMID 31391242]; CMIP (IntAct/BioGRID) [PMID 32296183]; CNGA3 (BioGRID) [PMID 31391242]; CRADD (IntAct/BioGRID) [PMID 25416956]; CSNK2B (IntAct/BioGRID) [PMID 32296183]; CTNNA3 (IntAct/BioGRID) [PMID 32296183]; CWF19L2 (IntAct/BioGRID) [PMID 25416956, 32296183]; CYTH4 (BioGRID) [PMID 25416956]; DAXX (IntAct/BioGRID) [PMID 31391242]; DCAF8 (IntAct/BioGRID) [PMID 31391242]; DCLRE1B (BioGRID) [PMID 31391242]; DCUN1D1 (IntAct/BioGRID) [PMID 25416956]; DDX6 (IntAct/BioGRID) [PMID 32296183]; DEUP1 (IntAct/BioGRID) [PMID 25416956]; DNAL4 (IntAct/BioGRID) [PMID 25416956].
TRIM54 interacts with DNASE1L1 (IntAct/BioGRID) [PMID 31391242]; DPYSL4 (IntAct/BioGRID) [PMID 31391242]; DRG2 (BioGRID) [PMID 31391242]; DTNB (IntAct/BioGRID) [PMID 32296183]; DTX2 (IntAct/BioGRID) [PMID 25416956, 32296183]; DUSP16 (IntAct/BioGRID) [PMID 31391242]; DVL3 (IntAct/BioGRID) [PMID 31391242]; DYNC2I2 (IntAct/BioGRID) [PMID 25416956]; DYNLL1 (IntAct/BioGRID) [PMID 31391242]; EHHADH (IntAct/BioGRID) [PMID 25416956]; EIF4E2 (IntAct/BioGRID) [PMID 25416956]; ELMO1 (IntAct/BioGRID) [PMID 25416956]; ELOA (IntAct/BioGRID) [PMID 25416956]; ENKD1 (IntAct/BioGRID) [PMID 25416956, 32296183]; EPHB2 (IntAct/BioGRID) [PMID 31391242]; EPM2AIP1 (IntAct/BioGRID) [PMID 25416956, 32296183]; EXOC7 (IntAct/BioGRID) [PMID 32296183]; EXOC8 (IntAct/BioGRID) [PMID 32296183]; EXOSC5 (IntAct/BioGRID) [PMID 25416956, 32296183]; EXTL2 (IntAct/BioGRID) [PMID 31391242]; FAM110A (IntAct/BioGRID) [PMID 25416956, 32296183]; FAM124A (IntAct/BioGRID) [PMID 25416956]; FAM124B (IntAct/BioGRID) [PMID 25416956]; FAM161A (IntAct/BioGRID) [PMID 25416956, 32296183]; FAM50B (IntAct/BioGRID) [PMID 32296183].
TRIM54 interacts with FAM90A1 (IntAct/BioGRID) [PMID 32296183]; FAM9A (IntAct/BioGRID) [PMID 31391242]; FARS2 (IntAct/BioGRID) [PMID 25416956]; FBF1 (IntAct/BioGRID) [PMID 25416956]; FBXO16 (IntAct/BioGRID) [PMID 32296183]; FBXW2 (IntAct/BioGRID) [PMID 31391242]; FGL1 (IntAct) [PMID 31391242]; FLNC (BioGRID) [PMID 17360532, 35098666]; FMNL1 (BioGRID) [PMID 31391242]; G2E3 (BioGRID) [PMID 31391242]; GAS8 (IntAct/BioGRID) [PMID 32296183]; GEM (IntAct/BioGRID) [PMID 25416956]; GIMAP2 (IntAct/BioGRID) [PMID 31391242]; GLP2R (IntAct/BioGRID) [PMID 31391242]; GMCL1 (IntAct/BioGRID) [PMID 25416956]; GNG13 (IntAct/BioGRID) [PMID 32296183]; GNL3L (IntAct/BioGRID) [PMID 32296183]; GTF2I (IntAct/BioGRID) [PMID 32296183]; GTF2IRD2 (IntAct/BioGRID) [PMID 25416956]; GTF2IRD2B (IntAct/BioGRID) [PMID 32296183]; HAUS1 (IntAct/BioGRID) [PMID 25416956]; HBG1 (BioGRID) [PMID 31391242]; HBG2 (IntAct) [PMID 31391242]; HDAC10 (IntAct/BioGRID) [PMID 31391242]; HGS (IntAct/BioGRID) [PMID 32296183].
TRIM54 interacts with HMMR (IntAct/BioGRID) [PMID 31391242]; HOXB5 (IntAct/BioGRID) [PMID 32296183]; HSF2 (IntAct/BioGRID) [PMID 31391242]; HSPB1 (IntAct/BioGRID) [PMID 25277244]; HYAL2 (IntAct/BioGRID) [PMID 31391242]; IL12RB1 (IntAct) [PMID 31391242]; IL18RAP (IntAct/BioGRID) [PMID 31391242]; IL36A (IntAct/BioGRID) [PMID 31391242]; IL4I1 (IntAct/BioGRID) [PMID 31391242]; ING3 (IntAct/BioGRID) [PMID 25416956]; INPP5J (IntAct/BioGRID) [PMID 25416956, 32296183]; IQUB (IntAct/BioGRID) [PMID 25416956, 30886144, 31515488]; ITGAE (IntAct/BioGRID) [PMID 31391242]; ITPKB (IntAct/BioGRID) [PMID 32296183]; JOSD1 (BioGRID) [PMID 22626734]; KANK2 (IntAct/BioGRID) [PMID 32296183]; KAT14 (IntAct/BioGRID) [PMID 32296183]; KAT5 (IntAct) [PMID 30886144]; KDM1A (BioGRID) [PMID 25416956]; KIF20A (BioGRID) [PMID 31586073]; KIF9 (IntAct/BioGRID) [PMID 32296183]; KIFC3 (IntAct/BioGRID) [PMID 25416956, 32296183]; KLHL38 (IntAct/BioGRID) [PMID 25416956, 32296183]; KLHL42 (IntAct/BioGRID) [PMID 32296183]; KPNA2 (IntAct/BioGRID) [PMID 25416956].
TRIM54 interacts with KRT1 (IntAct/BioGRID) [PMID 32296183]; KRT3 (IntAct/BioGRID) [PMID 32296183]; KRT4 (IntAct/BioGRID) [PMID 31391242, 32296183]; KRT6A (IntAct/BioGRID) [PMID 25416956, 25910212, 31515488, 32296183]; KRT6B (IntAct/BioGRID) [PMID 25416956, 32296183]; KRT6C (IntAct/BioGRID) [PMID 25416956, 32296183]; KRT75 (IntAct/BioGRID) [PMID 32296183]; KRT76 (IntAct/BioGRID) [PMID 32296183]; KRT78 (IntAct/BioGRID) [PMID 32296183]; KRT79 (IntAct/BioGRID) [PMID 32296183]; KRT8 (BioGRID) [PMID 31391242]; KRTAP11-1 (IntAct/BioGRID) [PMID 31391242]; KRTAP9-2 (IntAct/BioGRID) [PMID 31391242]; LENG1 (IntAct/BioGRID) [PMID 25416956, 32296183]; LIN37 (IntAct/BioGRID) [PMID 25416956]; LINC00887 (BioGRID) [PMID 31391242]; LMO1 (IntAct/BioGRID) [PMID 32296183]; LMO2 (IntAct/BioGRID) [PMID 25416956]; LMO3 (IntAct/BioGRID) [PMID 32296183]; LMO4 (IntAct/BioGRID) [PMID 32296183]; LNX1 (IntAct/BioGRID) [PMID 25416956, 29892012, 32296183]; LRRC32 (IntAct) [PMID 31391242]; LSM2 (IntAct/BioGRID) [PMID 25416956]; MAD2L2 (IntAct/BioGRID) [PMID 32296183]; MAOB (BioGRID) [PMID 31391242].
TRIM54 interacts with MAPK3 (IntAct/BioGRID) [PMID 24722188]; MBD3 (IntAct/BioGRID) [PMID 25416956, 32296183]; MCM7 (IntAct/BioGRID) [PMID 25416956]; MEAF6 (IntAct/BioGRID) [PMID 25416956]; MFAP1 (IntAct/BioGRID) [PMID 25416956, 32296183]; MGARP (IntAct/BioGRID) [PMID 31391242]; MICAL2 (BioGRID) [PMID 31391242]; MID2 (IntAct/BioGRID) [PMID 25416956, 32296183]; MNS1 (IntAct/BioGRID) [PMID 32296183]; MOS (IntAct) [PMID 30886144]; MRTFA (IntAct/BioGRID) [PMID 31391242]; MSH5 (BioGRID) [PMID 31391242]; MYLK2 (IntAct/BioGRID) [PMID 31391242]; MYO15B (BioGRID) [PMID 32296183]; MYO5B (IntAct/BioGRID) [PMID 25416956, 32296183]; NEK6 (IntAct/BioGRID) [PMID 32296183]; NGLY1 (IntAct/BioGRID) [PMID 25416956, 31515488, 32296183]; NTAQ1 (IntAct/BioGRID) [PMID 25416956, 32296183]; NUP54 (BioGRID) [PMID 31391242]; NUP58 (IntAct/BioGRID) [PMID 31391242]; OFCC1 (IntAct/BioGRID) [PMID 31391242]; OSGIN1 (IntAct/BioGRID) [PMID 32296183]; OSTF1 (IntAct/BioGRID) [PMID 25416956]; OTUB1 (BioGRID) [PMID 22626734]; OTUB2 (IntAct/BioGRID) [PMID 22626734, 25416956, 31515488].
TRIM54 interacts with PABPC3 (IntAct/BioGRID) [PMID 31391242]; PAIP2 (BioGRID) [PMID 31391242]; PARVG (IntAct/BioGRID) [PMID 32296183]; PCDHGB1 (IntAct/BioGRID) [PMID 31391242]; PCDHGC3 (IntAct/BioGRID) [PMID 31391242]; PCNA (IntAct) [PMID 26030842]; PCSK7 (BioGRID) [PMID 31391242]; PDZK1IP1 (BioGRID) [PMID 31391242]; PICK1 (IntAct/BioGRID) [PMID 32296183]; PIK3R3 (IntAct/BioGRID) [PMID 25416956, 31515488]; PIWIL1 (IntAct/BioGRID) [PMID 31391242]; PLEKHM1 (IntAct/BioGRID) [PMID 31391242]; PLK4 (IntAct/BioGRID) [PMID 32296183]; PPIG (BioGRID) [PMID 31391242]; PPP1R18 (IntAct/BioGRID) [PMID 25416956, 32296183]; PRF1 (BioGRID) [PMID 17360532]; PRKAB2 (IntAct/BioGRID) [PMID 31391242, 32296183]; PRKG1 (IntAct/BioGRID) [PMID 31391242]; PRMT5 (IntAct/BioGRID) [PMID 31391242]; PRPF18 (IntAct/BioGRID) [PMID 32296183]; PRPF31 (IntAct) [PMID 30886144]; PRR35 (IntAct/BioGRID) [PMID 32296183]; PSMA1 (IntAct/BioGRID) [PMID 30886144, 32296183]; PYGM (IntAct/BioGRID) [PMID 23414517]; RAB35 (IntAct/BioGRID) [PMID 31391242].
TRIM54 interacts with RABGEF1 (IntAct/BioGRID) [PMID 25416956, 32296183]; RAD23A (IntAct/BioGRID) [PMID 25416956]; RAPSN (IntAct/BioGRID) [PMID 31391242]; RASSF10 (IntAct/BioGRID) [PMID 32296183]; RBM15 (BioGRID) [PMID 31391242]; RBM15B (IntAct/BioGRID) [PMID 31391242]; RBM41 (IntAct/BioGRID) [PMID 25416956]; RCOR3 (IntAct/BioGRID) [PMID 25416956, 32296183]; RELT (BioGRID) [PMID 31391242]; RIMS3 (IntAct/BioGRID) [PMID 31391242]; RNF4 (IntAct/BioGRID) [PMID 32296183]; RPL24 (IntAct) [PMID 31391242]; RPS4X (IntAct) [PMID 31391242]; RSRC2 (IntAct/BioGRID) [PMID 25416956]; RUNX1T1 (IntAct/BioGRID) [PMID 32296183]; SCNM1 (IntAct/BioGRID) [PMID 25416956, 32296183]; SDCBP (IntAct/BioGRID) [PMID 25416956, 32296183]; SEC14L4 (IntAct/BioGRID) [PMID 32296183]; SELE (IntAct/BioGRID) [PMID 31391242]; SEMA4C (IntAct/BioGRID) [PMID 31391242]; SENP3 (BioGRID) [PMID 22626734]; SH2D1B (IntAct/BioGRID) [PMID 25416956, 32296183]; SH2D4A (IntAct) [PMID 30886144]; SHC3 (IntAct/BioGRID) [PMID 32296183]; SLC13A2 (IntAct/BioGRID) [PMID 31391242].
TRIM54 interacts with SLITRK3 (IntAct/BioGRID) [PMID 31391242]; SMARCD1 (IntAct/BioGRID) [PMID 32296183]; SMARCE1 (IntAct/BioGRID) [PMID 25416956, 32296183]; SNF8 (IntAct/BioGRID) [PMID 25416956, 32296183]; SOX14 (IntAct/BioGRID) [PMID 31391242]; SPG21 (IntAct/BioGRID) [PMID 25416956, 32296183]; SPRING1 (IntAct/BioGRID) [PMID 25416956]; SRCAP (IntAct) [PMID 32296183]; SSX2IP (IntAct/BioGRID) [PMID 25416956]; STAM (BioGRID) [PMID 22626734]; STRC (BioGRID) [PMID 31391242]; STXBP4 (BioGRID) [PMID 31391242]; STYXL1 (IntAct/BioGRID) [PMID 31391242]; SYCE3 (IntAct/BioGRID) [PMID 31391242]; SYTL5 (IntAct/BioGRID) [PMID 31391242]; TBC1D22B (IntAct/BioGRID) [PMID 25416956, 29892012, 31515488]; TCAF1 (IntAct/BioGRID) [PMID 32296183]; TCAP (IntAct/BioGRID) [PMID 31391242]; TCEA2 (IntAct/BioGRID) [PMID 25416956, 32296183]; TCEANC (IntAct/BioGRID) [PMID 32296183]; TCHP (IntAct/BioGRID) [PMID 32296183]; TEAD4 (IntAct/BioGRID) [PMID 32296183]; TEPSIN (IntAct/BioGRID) [PMID 32296183]; THAP4 (BioGRID) [PMID 31391242]; THOC1 (IntAct/BioGRID) [PMID 25416956].
TRIM54 interacts with TJAP1 (IntAct/BioGRID) [PMID 32296183]; TLE6 (BioGRID) [PMID 31391242]; TLR10 (IntAct/BioGRID) [PMID 31391242]; TMEM30A (BioGRID) [PMID 31391242]; TNFAIP1 (IntAct/BioGRID) [PMID 31391242]; TNR (IntAct/BioGRID) [PMID 31391242]; TRIM55 (HPRD) [PMID 11243782]; TRIM63 (IntAct/BioGRID/HPRD) [PMID 11243782, 23414517]; TRIM69 (IntAct/BioGRID) [PMID 31391242]; TRIML2 (IntAct/BioGRID) [PMID 32296183]; TSG101 (IntAct/BioGRID) [PMID 32296183]; TSGA10 (IntAct) [PMID 30886144]; TSHZ3 (IntAct/BioGRID) [PMID 25416956, 32296183]; TSPEAR (BioGRID) [PMID 31391242]; TSSK3 (IntAct/BioGRID) [PMID 32296183]; TTC23 (IntAct/BioGRID) [PMID 25416956, 32296183]; TTC9C (IntAct/BioGRID) [PMID 32296183]; TTN (BioGRID) [PMID 34702928]; TUBA8 (BioGRID) [PMID 25416956]; TUBB (IntAct) [PMID 31391242]; UBE2D1 (IntAct/BioGRID) [PMID 32296183]; UBE2D2 (IntAct/BioGRID) [PMID 23695783, 32296183]; UBE2D3 (BioGRID) [PMID 22626734, 23695783]; UBE2D4 (IntAct/BioGRID) [PMID 32296183]; UBE2E3 (IntAct/BioGRID) [PMID 23695783, 31391242].
TRIM54 interacts with UBE2I (IntAct/BioGRID) [PMID 11927605, 31391242, 32296183]; UBE2N (BioGRID) [PMID 23695783]; UBE2U (IntAct/BioGRID) [PMID 19690564]; UBE2V2 (BioGRID) [PMID 23695783]; UBL4A (IntAct/BioGRID) [PMID 32296183]; UCHL1 (BioGRID) [PMID 22626734]; UCHL3 (BioGRID) [PMID 22626734]; UCHL5 (BioGRID) [PMID 22626734]; USHBP1 (IntAct/BioGRID) [PMID 25416956, 32296183]; USP15 (BioGRID) [PMID 22626734]; USP18 (BioGRID) [PMID 22626734]; USP2 (BioGRID) [PMID 22626734]; USP21 (BioGRID) [PMID 22626734]; USP33 (BioGRID) [PMID 22626734]; USP35 (IntAct/BioGRID) [PMID 31391242]; USP4 (BioGRID) [PMID 22626734]; USP5 (BioGRID) [PMID 22626734]; USP7 (BioGRID) [PMID 22626734]; USP8 (BioGRID) [PMID 22626734]; UTP14C (IntAct/BioGRID) [PMID 25416956, 31515488]; VAMP4 (BioGRID) [PMID 31391242]; VCAM1 (BioGRID) [PMID 31391242]; VCP (IntAct/BioGRID) [PMID 31391242]; VPS28 (IntAct/BioGRID) [PMID 25416956]; VPS9D1 (IntAct/BioGRID) [PMID 32296183].
TRIM54 interacts with XAF1 (IntAct/BioGRID) [PMID 32296183]; YEATS4 (IntAct/BioGRID) [PMID 31391242]; YOD1 (BioGRID) [PMID 22626734]; ZBTB16 (IntAct/BioGRID) [PMID 25416956, 32296183]; ZFHX3 (IntAct/BioGRID) [PMID 32296183]; ZGPAT (IntAct/BioGRID) [PMID 25416956]; ZMAT2 (IntAct) [PMID 30886144]; ZNF180 (IntAct/BioGRID) [PMID 31391242]; ZNF182 (IntAct/BioGRID) [PMID 31391242]; ZNF250 (IntAct/BioGRID) [PMID 25416956, 32296183]; ZNF267 (IntAct/BioGRID) [PMID 31391242]; ZNF366 (IntAct/BioGRID) [PMID 31391242]; ZNF417 (IntAct/BioGRID) [PMID 25416956, 32296183]; ZNF572 (IntAct/BioGRID) [PMID 25416956, 32296183]; ZNF587 (IntAct/BioGRID) [PMID 25416956, 32296183]; ZNF667-AS1 (BioGRID) [PMID 31391242].